Cell type: Dendritic cell, Stomach
Species: Mus musculus
Database: CellMarker 2.0
Cell Ontology: CL:0000451
Papers: Group 2 Innate Lymphoid Cells Coordinate Damage Response in the Stomach. Gastroenterology 2020 (PMID 32891625)
Tissue: Stomach
Condition: normal

Marker genes (1):
- Adgre1 (adhesion G protein-coupled receptor E1): reported as F4/80; experiment (PMID 32891625)
